Organism: Xenopus tropicalis
Source: Alliance of Genome Resources disease annotations
Evidence codes: IEA electronic annotation

Associated genes (1):
- wnk3 (WNK lysine deficient protein kinase 3): implicated via orthology, IEA based on WNK3 (Hsa)

Disease: Prieto syndrome
A syndromic X-linked intellectual disability characterized by intellectual disability, facial dysmorphism, patella luxation, clinodactyly, subcortical cerebral atrophy, and abnormal growth of the teeth that has material basis in hemizygous mutation in the WNK3 gene on chromosome Xp11.
Identifier: DOID:0060805
Synonyms: MRXS2; Prieto-Badia-Mulas syndrome; Prieto X-linked mental retardation syndrome; PRS; WNK3-RELATED CONDITION; X-linked dysmorphic syndrome with mental retardation
Parent terms: is a syndromic X-linked intellectual disability; is a X-linked recessive disease; is a syndrome; is a Craniofacial Abnormalities
